Disease: JOINT CONTRACTURES, OSTEOCHONDROMAS, AND B-CELL LYMPHOMA
Species: Homo sapiens
Database: Rat Genome Database disease ontology annotations
Description: This disease is an autosomal recessive systemic disorder characterized by the development of painless fixed contractures of the joints in early childhood. There is evidence of abnormal chondrocyte homeostasis, resulting in contractures, osteopenia, and the development of osteochondromas. Laboratory studies show abnormal levels and function of B- and T-cell subsets, and patients can develop B-cell lymphomas or malignancies.
Identifier: DOID:9008054
Synonyms: JCOSL; NFAT1 DEFICIENCY
Parent terms: is a B-cell lymphoma; is a Osteochondroma; is a Contracture
Evidence codes: IAGP association of genotype and phenotype

Genes annotated directly (1):
- NFATC2 (nuclear factor of activated T cells 2): IAGP from OMIM; IAGP from ClinVar PMID:25741868
